Set: retromer complex
Species: Homo sapiens
Database: Harmonizome dataset GO Cellular Component Annotations 2015
Description: A conserved multimeric membrane-associated complex involved in retrograde transport from endosomes to the Golgi apparatus. For example, the budding yeast retromer comprises Vps35p, Vps29p, Vps26p, Vps5p, and Vps17p. (Gene Ontology, GO_0030904)
Link: http://amigo.geneontology.org/amigo/term/GO:0030904
Set type: cellular component

Genes (20):
ANKFY1 DCTN1 DENND4C DENND5A ENTR1 RAB7A SNX1 SNX2 SNX27 SNX3 SNX5 SNX6 SNX8 TBC1D5 TRIM27 VPS26A VPS26B VPS29 VPS35 WASHC2C
